# GOBP_NEGATIVE_REGULATION_OF_IMMUNE_EFFECTOR_PROCESS

Organism: Homo sapiens
Source: MSigDB 2026.2.Hs, GO biological process

negative regulation of immune effector process

Members (108):
- A2M (alpha-2-macroglobulin)
- AHR (aryl hydrocarbon receptor)
- ANXA1 (annexin A1)
- APOA1 (apolipoprotein A1)
- APOA2 (apolipoprotein A2)
- ARG1 (arginase 1)
- ARRB2 (arrestin beta 2)
- ASCL2 (achaete-scute family bHLH transcription factor 2)
- BST2 (bone marrow stromal cell antigen 2)
- BTLA (B and T lymphocyte associated)
- C4BPA (complement component 4 binding protein alpha)
- C4BPB (complement component 4 binding protein beta)
- CCR2 (C-C motif chemokine receptor 2)
- CD22 (CD22 molecule)
- CD274 (CD274 molecule)
- CD300A (CD300a molecule)
- CD46 (CD46 molecule)
- CD55 (CD55 molecule (Cromer blood group))
- CD59 (CD59 molecule (CD59 blood group))
- CD69 (CD69 molecule)
- CD80 (CD80 molecule)
- CD84 (CD84 molecule)
- CEACAM1 (CEA cell adhesion molecule 1)
- CLEC12B (C-type lectin domain family 12 member B)
- CLU (clusterin)
- CR1 (complement C3b/C4b receptor 1 (Knops blood group))
- CR1L (complement C3b/C4b receptor 1 like)
- CR2 (complement C3d receptor 2)
- CRK (CRK proto-oncogene, adaptor protein)
- CUEDC2 (CUE domain containing 2)
- CX3CR1 (C-X3-C motif chemokine receptor 1)
- ENPP3 (ectonucleotide pyrophosphatase/phosphodiesterase 3)
- FCGR2B (Fc gamma receptor IIb)
- FCRL3 (Fc receptor like 3)
- FER (FER tyrosine kinase)
- FOXJ1 (forkhead box J1)
- FOXP3 (forkhead box P3)
- GRB2 (growth factor receptor bound protein 2)
- GRN (granulin precursor)
- HAVCR2 (hepatitis A virus cellular receptor 2)
- HFE (homeostatic iron regulator)
- HLA-A (major histocompatibility complex, class I, A)
- HLA-B (major histocompatibility complex, class I, B)
- HLA-E (major histocompatibility complex, class I, E)
- HLA-F (major histocompatibility complex, class I, F)
- HLA-G (major histocompatibility complex, class I, G)
- IFNA2 (interferon alpha 2)
- IFNB1 (interferon beta 1)
- IFNL1 (interferon lambda 1)
- IL10 (interleukin 10)
- IL2 (interleukin 2)
- IL33 (interleukin 33)
- IL4I1 (interleukin 4 induced 1)
- INPP5D (inositol polyphosphate-5-phosphatase D)
- INS (insulin)
- IRAK3 (interleukin 1 receptor associated kinase 3)
- JAK3 (Janus kinase 3)
- KIR2DL4 (killer cell immunoglobulin like receptor, two Ig domains and long cytoplasmic tail 4)
- KLRC1 (killer cell lectin like receptor C1)
- KLRD1 (killer cell lectin like receptor D1)
- LAG3 (lymphocyte activating 3)
- LGALS1 (galectin 1)
- LGALS3 (galectin 3)
- LGALS9 (galectin 9)
- LILRB1 (leukocyte immunoglobulin like receptor B1)
- LILRB4 (leukocyte immunoglobulin like receptor B4)
- LOXL3 (lysyl oxidase like 3)
- MAPK3 (mitogen-activated protein kinase 3)
- MASP1 (MBL associated serine protease 1)
- MICA (MHC class I polypeptide-related sequence A)
- MIR302A (microRNA 302a)
- NCKAP1L (NCK associated protein 1 like)
- NECTIN2 (nectin cell adhesion molecule 2)
- NECTIN4 (nectin cell adhesion molecule 4)
- PARP3 (poly(ADP-ribose) polymerase family member 3)
- PDCD1 (programmed cell death 1)
- PTPN6 (protein tyrosine phosphatase non-receptor type 6)
- PTPRC (protein tyrosine phosphatase receptor type C)
- PVR (PVR cell adhesion molecule)
- RC3H1 (ring finger and CCCH-type domains 1)
- RC3H2 (ring finger and CCCH-type domains 2)
- RPS19 (ribosomal protein S19)
- SERPINB4 (serpin family B member 4)
- SERPINB9 (serpin family B member 9)
- SERPING1 (serpin family G member 1)
- SLAMF1 (signaling lymphocytic activation molecule family member 1)
- SLAMF8 (SLAM family member 8)
- SMAD7 (SMAD family member 7)
- SOCS5 (suppressor of cytokine signaling 5)
- SPI1 (Spi-1 proto-oncogene)
- SPINK5 (serine peptidase inhibitor Kazal type 5)
- STAT5A (signal transducer and activator of transcription 5A)
- SUSD4 (sushi domain containing 4)
- TBX21 (T-box transcription factor 21)
- TGFB1 (transforming growth factor beta 1)
- TGFB2 (transforming growth factor beta 2)
- TGFB3 (transforming growth factor beta 3)
- TIGIT (T cell immunoreceptor with Ig and ITIM domains)
- TMBIM6 (transmembrane BAX inhibitor motif containing 6)
- TNF (tumor necrosis factor)
- TNFRSF14 (TNF receptor superfamily member 14)
- TNFSF18 (TNF superfamily member 18)
- TNFSF4 (TNF superfamily member 4)
- UFL1 (UFM1 specific ligase 1)
- USP5 (ubiquitin specific peptidase 5)
- VSIG4 (V-set and immunoglobulin domain containing 4)
- XCL1 (X-C motif chemokine ligand 1)
- ZC3H12A (zinc finger CCCH-type containing 12A)

Exact source: GO:0002698
